# protein deacetylation

Organism: Mus musculus
Source: Gene Ontology annotations
Aspect: biological process
Evidence codes: IDA direct assay; IMP mutant phenotype; ISO sequence orthology; ISS sequence or structural similarity; TAS traceable author statement

The removal of an acetyl group from a protein amino acid. An acetyl group is CH3CO-, derived from acetic [ethanoic] acid.

Genes annotated directly (10):
- Hdac6 (histone deacetylase 6): acts upstream of or within, IDA PMID:12486003 | involved in, ISO
- Sirt6 (sirtuin 6): involved in, IMP PMID:27457971; ISO
- Hdac3 (histone deacetylase 3): involved in, ISO
- Sirt3 (sirtuin 3): acts upstream of or within, IMP PMID:23576753; IDA PMID:19241369 | involved in, ISS; ISO
- Hdac7 (histone deacetylase 7): involved in, ISO
- Sirt5 (sirtuin 5): involved in, ISO
- Sirt1 (sirtuin 1): acts upstream of or within, IDA PMID:22514318 | involved in, IMP PMID:18662546; ISO
- Sirt7 (sirtuin 7): involved in, IDA PMID:25200183; IDA PMID:31075303; ISO
- Sirt2 (sirtuin 2): involved in, IDA PMID:17681146; IMP PMID:19037106; IMP PMID:21949390; IMP PMID:30655546; 1 more
- Ndst1 (N-deacetylase/N-sulfotransferase (heparan glucosaminyl) 1): acts upstream of or within, TAS PMID:10664446; TAS PMID:10852901

Shown not to apply (1):
- Sirt5 : involved in, ISS

Further genes annotated to more specific terms (2):
Sirt4, Flna

Identifier: GO:0006476
Synonyms: protein amino acid deacetylation
Parent terms: is a protein deacylation
Child terms with annotated genes: peptidyl-lysine deacetylation (3); Hsp90 deacetylation (1); tubulin deacetylation (3)
